microRNA set: NUMBL
Species: Homo sapiens
Database: miEAA, miRTarBase mature

microRNAs (29):
hsa-miR-4269, hsa-miR-4258, hsa-miR-4632-5p, hsa-miR-4265, hsa-miR-6715b-5p, hsa-miR-129-1-3p, hsa-miR-6879-5p, hsa-miR-4296, hsa-miR-5579-3p, hsa-miR-122-5p, hsa-miR-6721-5p, hsa-miR-4436b-3p, hsa-miR-4322, hsa-miR-938, hsa-miR-3127-3p, hsa-miR-129-2-3p, hsa-miR-6734-3p, hsa-miR-6875-3p, hsa-miR-6756-3p, hsa-miR-6735-5p, hsa-miR-6826-3p, hsa-miR-5088-3p, hsa-miR-4645-5p, hsa-miR-4778-3p, hsa-miR-7843-5p,
hsa-miR-3616-3p, hsa-miR-4673, hsa-miR-4755-3p, hsa-miR-2467-3p
